GO term: D-glucose transmembrane transporter activity
Species: Canis lupus familiaris
Database: Gene Ontology annotations
Description: Enables the transfer of the D-enantiomer of the hexose monosaccharide glucose from one side of a membrane to the other.
Identifier: GO:0055056
Parent terms: is a hexose transmembrane transporter activity
Child terms with annotated genes: D-glucose:proton symporter activity (2); D-glucose:sodium symporter activity (8); D-glucose uniporter activity (1)
Aspect: molecular function
Evidence codes: IBA biological aspect of ancestor; IEA electronic annotation; ISS sequence or structural similarity

Genes annotated directly (11):
- FDFT1 (farnesyl-diphosphate farnesyltransferase 1): enables, IEA
- LOC489640 (solute carrier family 2, facilitated glucose transporter member 5): enables, IEA
- SLC2A1 (solute carrier family 2 member 1): enables, IEA; IBA
- SLC2A10 (solute carrier family 2 member 10): enables, IBA; IEA
- SLC2A11 (solute carrier family 2 member 11): enables, IEA
- SLC2A12 (solute carrier family 2 member 12): enables, IBA
- SLC2A2 (solute carrier family 2 member 2): enables, IEA; IBA
- SLC2A3 (solute carrier family 2 member 3): enables, IEA; ISS; IBA
- SLC2A4 (solute carrier family 2 member 4): enables, IEA; ISS
- SLC2A8 (solute carrier family 2 member 8): enables, IBA; IEA
- SLC2A9 (solute carrier family 2 member 9): enables, IBA; IEA

Further genes annotated to more specific terms (10):
SLC45A2, SLC5A10, LOC607647, SLC5A3, SLC5A2, SLC5A11, SLC5A1, SLC5A4, SLC45A1, SLC5A9
